Organism: Rattus norvegicus
Source: Gene Ontology annotations
Aspect: biological process
Evidence codes: ISO sequence orthology

Genes annotated directly (1):
- Ambp (alpha-1-microglobulin/bikunin precursor): involved in, ISO

Genes annotated directly: acts upstream of or within, ISO (6):
Add1 Blvra Cat Epb42 Hpx Tet2

Further genes annotated to more specific terms (7):
- Alas1 (5'-aminolevulinate synthase 1)
- Alas2 (5'-aminolevulinate synthase 2)
- Epo (erythropoietin)
- Hif1a (hypoxia inducible factor 1 subunit alpha)
- Inha (inhibin subunit alpha)
- Inhba (inhibin subunit beta A)
- Snx3 (sorting nexin 3)

GO term: hemoglobin metabolic process
The chemical reactions and pathways involving hemoglobin, including its uptake and utilization.
Identifier: GO:0020027
Synonyms: haemoglobin metabolic process; haemoglobin metabolism; hemoglobin metabolism
Parent terms: is a protein metabolic process
Child terms with annotated genes: hemoglobin biosynthetic process (7)
